# endometriosis

Organism: Homo sapiens
Source: Rat Genome Database disease ontology annotations
Further genes annotated only to more specific terms: 8325
Evidence codes: EXP inferred from experiment; HEP high-throughput expression pattern; IAGP association of genotype and phenotype; IDA direct assay; IEP expression pattern; IMP mutant phenotype; ISO sequence orthology; ISS sequence or structural similarity

A female reproductive system disease characterized by the growth of endometrial tissue outside the uterine body.

Genes annotated directly (214):
- RORB: EXP from CTD PMID:20864642
- CYP1A1: IEP PMID:18849443
- IL15 (interleukin 15): EXP from CTD PMID:21063030
- HBEGF (heparin binding EGF like growth factor): EXP from CTD PMID:20864642
- IFNG: IEP PMID:29477012
- NEFM (neurofilament medium chain): EXP from CTD PMID:20864642
- ANO4: EXP from CTD PMID:20864642
- NEDD4L: EXP from CTD PMID:20864642
- ABCC4: EXP from CTD PMID:25446850
- GREB1: EXP from CTD PMID:23104006
- C1R (complement C1r): EXP from CTD PMID:20864642
- SUCLG2: EXP from CTD PMID:23284138
- CD36: IEP PMID:19606481
- TXNIP (thioredoxin interacting protein): EXP from CTD PMID:21063030
- SLC40A1: EXP from CTD PMID:20864642
- SLC16A6 (solute carrier family 16 member 6): EXP from CTD PMID:20864642
- SELL: ISO PMID:17845203
- DNMT3B: IEP PMID:17081533
- CCL1: EXP from CTD PMID:30579999
- ELAVL1: EXP from CTD PMID:20889954
- ARHGAP28: EXP from CTD PMID:20864642
- FMO2 (flavin containing dimethylaniline monoxygenase 2): EXP from CTD PMID:20864642
- ANG: IEP PMID:14748845; IEP PMID:15236995
- HDAC1: EXP from CTD PMID:22138541
- LRRK2: EXP from CTD PMID:20864642
- BRIP1: IAGP from ClinVar PMID:22237106
- DICER1: EXP from CTD PMID:21063030
- FBN1: EXP from CTD PMID:21063030
- RBPJ: EXP from CTD PMID:22138541
- SLC20A1: EXP from CTD PMID:20864642
- SELENOP: EXP from CTD PMID:20864642
- DUSP1: EXP from CTD PMID:21063030
- CTNNB1: IEP PMID:29462326
- CD226: EXP from CTD PMID:20864642
- NRP1: EXP from CTD PMID:21063030
- CCL11: EXP from CTD PMID:30579999; ISO PMID:18595729
- UST: EXP from CTD PMID:20864642
- CLDN1: EXP from CTD PMID:20864642
- PAX2 (paired box 2): EXP from CTD PMID:22473392
- NCOR1: EXP from CTD PMID:22138541
- IMPA2: EXP from CTD PMID:20864642
- ESR1: IAGP PMID:16500359
- CYB5A (cytochrome b5 type A): EXP from CTD PMID:20864642
- LTF: EXP from CTD PMID:21063030
- AKR1C3 (aldo-keto reductase family 1 member C3): EXP from CTD PMID:21232532
- HERC5: EXP from CTD PMID:20864642
- TNFRSF1B: IMP PMID:21481092 | treatment, IDA PMID:21741153
- ITGB3BP: EXP from CTD PMID:22138541
- PGR: EXP from CTD PMID:20864642; IAGP PMID:16126772; ISO PMID:21166214
- DDX5: EXP from CTD PMID:22138541
- TRH: EXP from CTD PMID:21063030
- SLC7A8: EXP from CTD PMID:20864642
- MAPK8: HEP PMID:25207642
- SPARCL1: EXP from CTD PMID:20864642
- MED4: EXP from CTD PMID:22138541
- NR1D2: EXP from CTD PMID:22138541
- NR2F2: EXP from CTD PMID:22138541
- DIO2: EXP from CTD PMID:21063030
- SPINK1 (serine peptidase inhibitor Kazal type 1): disease progression, IEP PMID:8988701
- CDKN2B-AS1: EXP from CTD PMID:20601957
- BAX: treatment, ISO PMID:23406865
- NR3C1: EXP from CTD PMID:22138541
- ITGB1: EXP from CTD PMID:21063030
- DEPP1: EXP from CTD PMID:20864642
- GPX3: EXP from CTD PMID:20864642
- NCOA1: EXP from CTD PMID:22138541
- SRD5A2: EXP from CTD PMID:21232532
- CNIH3: EXP from CTD PMID:20864642
- RARB: EXP from CTD PMID:22138541
- CCNE2: EXP from CTD PMID:20864642
- OSR2: EXP from CTD PMID:20864642
- MED14: EXP from CTD PMID:22138541
- VAV1: ISO PMID:17845203
- CCL2: IEP PMID:15005786
- KLF13: EXP from CTD PMID:21063030
- ANKH (ANKH inorganic pyrophosphate transport regulator): EXP from CTD PMID:20864642
- COPS2: EXP from CTD PMID:22138541
- SRD5A1: EXP from CTD PMID:21232532
- PAPPA: EXP from CTD PMID:21063030
- AKR1B1: EXP from CTD PMID:25446850
- FOS: EXP from CTD PMID:23284138
- ABI3BP: EXP from CTD PMID:20864642
- CFD (complement factor D): EXP from CTD PMID:21063030
- PTGS2: EXP from CTD PMID:25446850; ISO PMID:20056215 | treatment, ISO PMID:23406865
- EGR1: ISO PMID:23427178
- EBAG9: IEP PMID:16112719
- CCL22: EXP from CTD PMID:30579999
- ABCC9: EXP from CTD PMID:20864642
- AKR1C1: EXP from CTD PMID:21232532
- CRYBA1: IAGP from ClinVar PMID:11006214
- CXCL9: EXP from CTD PMID:30579999
- BCL2L1: treatment, ISO PMID:25937801
- EZH2 (enhancer of zeste 2 polycomb repressive complex 2 subunit): treatment, ISO PMID:32651901
- KRAS: EXP from CTD PMID:23284138; ISS from MouseDO
- NR3C2: EXP from CTD PMID:22138541
- MED17: EXP from CTD PMID:22138541
- PTGFR: EXP from CTD PMID:25446850
- ACTA2: EXP from CTD PMID:20864642
- SST: EXP from CTD PMID:21063030
- EGFR: EXP from CTD PMID:21063030
- ESR2 (estrogen receptor 2): EXP from CTD PMID:17625110; ISO PMID:15618247
- PTGER4 (prostaglandin E receptor 4): EXP from CTD PMID:19407222
- HLA-DRB1: severity, IAGP PMID:20797713
- PLK1: IEP PMID:18353325
- IL1R1 (interleukin 1 receptor type 1): EXP from CTD PMID:20864642
- CSF1: IEP PMID:22365076
- BIRC5: ISO PMID:18386577
- MED16: EXP from CTD PMID:22138541
- CXCL8: IEP PMID:25704572; IEP PMID:29962266
- HSD17B1: EXP from CTD PMID:18815356
- RUNX1: ISO PMID:17845203
- MDK: IEP PMID:15734764
- MIR21: EXP from CTD PMID:21063030
- FBLN1 (fibulin 1): EXP from CTD PMID:20864642
- TAGLN: EXP from CTD PMID:21063030
- STC2: EXP from CTD PMID:20864642
- PTK2: IEP PMID:17543958
- RXFP1: EXP from CTD PMID:21063030
- PLXNC1: EXP from CTD PMID:20864642
- CYP26A1 (cytochrome P450 family 26 subfamily A member 1): EXP from CTD PMID:21063030
- ERRFI1: EXP from CTD PMID:20864642
- LAMB1: EXP from CTD PMID:21063030
- TACSTD2: EXP from CTD PMID:20864642
- CXCL13: EXP from CTD PMID:30579999
- MED1: EXP from CTD PMID:22138541
- PRL: EXP from CTD PMID:11925390
- SLC1A1: EXP from CTD PMID:21063030
- HDAC2: EXP from CTD PMID:22138541 | treatment, ISO PMID:20884991
- MYLIP: EXP from CTD PMID:20864642
- TNF: IAGP from ClinVar PMID:12759288; ISO PMID:23427178 | treatment, ISO PMID:21741153
- TNC: EXP from CTD PMID:20864642
- OLFM4 (olfactomedin 4): EXP from CTD PMID:21048224
- HLA-DPB1: EXP from CTD PMID:17956852
- HDAC3: ISS from MouseDO
- FKBP5: EXP from CTD PMID:20864642
- FAM180A: EXP from CTD PMID:20864642
- DNMT3A: IEP PMID:17081533
- RASGRP1: EXP from CTD PMID:20864642
- TMT1A: EXP from CTD PMID:20864642
- PDGFB: IAGP from ClinVar PMID:25741868
- FGFR2 (fibroblast growth factor receptor 2): IEP PMID:17482184
- HS3ST3B1: EXP from CTD PMID:20864642
- RGS4: EXP from CTD PMID:20864642
- MMP2: ISO PMID:20056200
- NR4A1: EXP from CTD PMID:22138541
- BCL2: IEP PMID:17693084 | treatment, ISO PMID:23406865; ISO PMID:25937801
- VIP: IEP PMID:18928861
- NR2C1: EXP from CTD PMID:22138541
- DKK1: EXP from CTD PMID:21063030
- KDR: ISO PMID:20056215
- VEGFA: ISO PMID:20056215
- NCOA6: EXP from CTD PMID:22138541
- ENPP1: EXP from CTD PMID:20864642
- ITGB8: EXP from CTD PMID:20864642
- NTRK1: ISO PMID:21385399
- MAOB: EXP from CTD PMID:21063030
- ARNT: EXP from CTD PMID:22138541
- BMP7 (bone morphogenetic protein 7): EXP from CTD PMID:21063030
- MTA2: EXP from CTD PMID:22138541
- IL7R: EXP from CTD PMID:20864642
- PTGES: IEP PMID:17295901
- CNR1: EXP from CTD PMID:20864642
- CCL5: ISO PMID:18595729
- THRA: EXP from CTD PMID:22138541
- NTRK3: EXP from CTD PMID:21063030
- IL10: EXP from CTD PMID:30579999 | treatment, ISO PMID:21665488
- SMPDL3A (sphingomyelin phosphodiesterase acid like 3A): EXP from CTD PMID:20864642
- SCGB3A1: EXP from CTD PMID:21063030
- AKR1C2: EXP from CTD PMID:21232532
- BRD8: EXP from CTD PMID:22138541
- PTPN22 (protein tyrosine phosphatase non-receptor type 22): IAGP PMID:20070289
- GC: severity, IEP PMID:18334925
- AREG: EXP from CTD PMID:20864642
- SERPINF1: ISO PMID:22975116 | treatment, IDA PMID:23466670
- LMOD1: EXP from CTD PMID:20864642
- PTGER2: EXP from CTD PMID:19407222
- DCSTAMP: EXP from CTD PMID:20864642
- GPER1 (G protein-coupled estrogen receptor 1): HEP PMID:22520060; ISO PMID:32152908
- TGFB2: EXP from CTD PMID:20864642
- LYN: ISO PMID:17845203
- FOXP3: severity, IEP PMID:22541024
- IFNGR1: EXP from CTD PMID:21063030
- IDO1 (indoleamine 2,3-dioxygenase 1): EXP from CTD PMID:21063030
- MTA1: EXP from CTD PMID:22138541
- ANKRD1: EXP from CTD PMID:20864642
- HSD17B2: EXP from CTD PMID:18815356
- PKD1: IAGP from ClinVar PMID:25741868
- NFKBIA: ISO PMID:23954358
- IFIT1 (interferon induced protein with tetratricopeptide repeats 1): EXP from CTD PMID:20864642
- CXCL14: EXP from CTD PMID:21063030
- IGFBP1: EXP from CTD PMID:20864642
- IGF1: EXP from CTD PMID:21063030
- CD55: EXP from CTD PMID:21063030
- VCAN: EXP from CTD PMID:21063030
- IHH: EXP from CTD PMID:21063030
- NR2C2: EXP from CTD PMID:22138541
- KLF9: EXP from CTD PMID:21063030
- GHRH: IEP PMID:11163834
- CYP19A1: EXP from CTD PMID:18815356; IEP PMID:8550748; ISO PMID:23406865
- IL32: exacerbates, IEP PMID:30099220
- IGFBP6: EXP from CTD PMID:21063030
- SULF2: EXP from CTD PMID:20864642
- DNMT1: IEP PMID:21316665
- CPM: EXP from CTD PMID:20864642
- PRLR: EXP from CTD PMID:20864642
- MMP9: ISO PMID:20085636
- TOB1: EXP from CTD PMID:21063030
- NDNF: EXP from CTD PMID:20864642
- ITGA2: EXP from CTD PMID:20864642
- NR5A1: EXP from CTD PMID:17519303
- NR2F6: EXP from CTD PMID:22138541
- MAOA: EXP from CTD PMID:21063030
- PLA2G2A: EXP from CTD PMID:25446850
- RASL11A: EXP from CTD PMID:20864642

Shown not to apply (2):
- AR (androgen receptor)
- FGFR2 : no association, IAGP PMID:18285324

Identifier: DOID:289
Synonyms: ENDO1; endometrioma; endometriomas; endometrioses
Parent terms: is a female reproductive system disease
Child terms with annotated genes: endometriosis of pelvic peritoneum (1); endometrial cancer (8442); endometriosis of uterus (4)
